Gene set: MP_ABNORMAL_CELLULAR_RESPIRATION
Species: Mus musculus
Database: MSigDB 2026.2.Mm, Mammalian Phenotype Ontology
Description: anomaly in the enzymatic release of energy from organic compounds (especially carbohydrates and fats) which either requires oxygen (aerobic respiration) or does not (anaerobic respiration)
Exact source: MP:0010954

Members (168):
Hspd1, Txn2, Tecrl, Taco1, Cdk5rap1, Adipoq, Ucp3, Cluh, Tspo, Casp9, Slc41a1, Mtg1, Mrpl44, Thra, Slc25a4, Tfam, Lclat1, Chchd10, mt-Co1, Htra2, Usp30, Wdr45, Clpp, mt-Tk, Ppargc1a,
Ptcd2, Cisd3, Mterf2, Lepr, Gyg1, Park7, Hspb8, Cav1, Selenov, Atpaf1, Slc25a47, Sco2, Abcg2, Gpt2, mt-Nd6, Lep, Tmem135, Slc25a48, Pdx1, Sdhd, Ak1, Fmc1, Npl, Angel2, Hspb2,
Stmp1, Chchd4, Lmna, Parl, Ndufaf2, Sat1, Cers6, Aldh2, Mrps18c, Tgm2, Coq6, Cycs, Afg3l2, Cat, Ckm, Tppp2, Hint2, Bscl2, Prdx5, Immt, Bcs1l, Tk2, Ndufs4, Ucp2, Acss1,
Mrpl22, Pten, Ecsit, Coq9, Coa8, C1ql2, Immp2l, Cisd2, C1qbp, Mettl3, Cd163, mt-Nd2, Snca, Top1mt, Dnajc15, Pnpla8, Pdss2, Nln, Chdh, Lacc1, Cox14, Csl, Noa1, Apaf1, Cltrn,
Gfm1, Dnm1l, Mrps22, Acacb, Them5, Sqstm1, Ctf1, Apoe, Esrrg, Il2, Lamp2, Mrps12, Dusp1, Shmt2, Cox17, Coq7, Uqcrfs1, Cox7a1, Gamt, Txnip, Kcna1, Sirt3, Mrps34, Hacd2, Trp53inp1,
Surf1, Mrps5, Morn2, Sod2, Mmut, Jmjd8, Pon3, Aifm1, Rnaseh1, Coa3, Zfp106, Bco2, C5ar2, Ide, Cox7a2l, Sirt1, Esrra, Slc16a13, Mtfr1, Alkbh7, 4930590J08Rik, Camkmt, Cisd1, Tmprss12, Hba-a1,
Cmpk2, Slc25a12, Vdac3, Mff, Prss55, Mrpl3, Pink1, Ndufs6, Polg, Hoxa11os, Plec, Uqcc6, Serac1, Dguok, Polg2, Acadvl, Tfb1m, Cavin3
